Potassium channel, voltage dependent, Kv9
Homo sapiens, Harmonizome dataset InterPro Predicted Protein Domain Annotations

Link: https://www.ebi.ac.uk/interpro/entry/IPR003971
Set type: protein domain
Association: protein-protein domain associations by sequence similarity to domain signatures
Measurement: association by computational motif search

Genes (7):
KCNF1, KCNG3, KCNG4, KCNS1, KCNS2, KCNS3, KCNV2
